# positive regulation of cell motility

Organism: Bos taurus
Source: Gene Ontology annotations
Aspect: biological process
Evidence codes: IBA biological aspect of ancestor; IEA electronic annotation; ISS sequence or structural similarity

Any process that activates or increases the frequency, rate or extent of cell motility.

Genes annotated directly (4):
- C1QTNF8 (C1q and TNF related 8): involved in, IBA; IEA
- CCDC25 (coiled-coil domain containing 25): involved in, ISS
- CFAP20 (cilia and flagella associated protein 20): involved in, ISS; IEA
- PHPT1 (phosphohistidine phosphatase 1): involved in, IBA; IEA

Genes annotated directly: involved in, IEA (5):
CAVIN1, CSF1R, DUOX1, TRIM32, TWIST1

Complexes and other annotated entities (5):
- lncRNA (ENSBTAG00000061247.1): involved in, IEA
- long non-coding RNA NONBTAT030135.1: involved in, IEA
- long non-coding RNA NONBTAT030136.1: involved in, IEA
- long non-coding RNA NONBTAT030137.1: involved in, IEA
- sRNA (ENSBTAG00000048699.1, ENSBTAG00000049773.1): involved in, IEA

Further genes annotated to more specific terms (284):
A0AAA9TJD5, AAMP, ABL1, ACTG1, ACVR1B, ADAM10, ADAM17, ADRA2A, AGER, AGO2, AIF1, AKT1, AKT2, ANGPT1, ANGPT4, ANXA1, ARF6, ARHGEF2, ARHGEF39, ASCL2, ATP5F1A, BCAR1, BMP4, BMP7, BMPR2,
BSG, C1QBP, CCL11, CCL2, CCL21, CCL26, CCL3, CCL4, CCL5, CCL8, CCR1, CCR2, CCR6, CD40, CD74, CD99, CDH5, CEP43, CFAP69, CIB1, CLDN1, CLDN3, CLDN4, CLEC7A, CMKLR1,
COL1A1, CREB3, CRIPTO, CRKL, CSF1, CTSH, CX3CR1, CXCL10, CXCL12, CXCL16, CXCL17, CXCR4, DAB2IP, DDR2, DDRGK1, DEFB1, DMTN, DNM1L, DOCK4, DOCK5, DOCK8, EDN1, EDN2, EGFR, ELP3,
EMC10, EPB41L4B, EPHA4, EPHB2, ETS1, F2R, F2RL1, FADD, FAM110C, FBXO5, FER, FERMT1, FERMT3, FGF1, FGF10, FGF16, FGF18, FGF2, FGF7, FGFBP1, FLT1, FN1, FOXC2, FUT1, FUT4,
FUT7, GATA2, GATA3, GCNT2, GLIPR2, GPER1, GPLD1, GPNMB, GRB7, GREM1, GRN, HBEGF, HDAC6, HDAC7, HDAC9, HGF, HIF1A, HMOX1, HRAS, HSPA5, HSPB1, IFNG, IGF1, IGFBP5, IGSF8,
IL1B, IL23A, INSL3, IQCF1, IRGC, ITGB1, ITGB1BP1, ITGB3, JAM2, KDR, KIF20B, KIT, LAMB1, LAMC2, LEF1, LGMN, LGR6, LOC100297044, LOC504773, LOC508666, LOC529196, LOC616364, LYVE1, MADCAM1, MAPRE2,
MAZ, MCU, MET, MGAT5, MIA3, MIEN1, MMP14, MMP7, MMP9, MSTN, MTOR, MYLK, MYOC, NCKAP1L, NEDD9, NIPBL, NOTCH1, NR4A3, NRP1, NSMF, NUMB, OR4M1, OXSR1, P2RX4, P4HB,
P80343, PAK1, PDGFA, PDGFB, PDGFRB, PDPK1, PECAM1, PGF, PIK3C2A, PIK3CB, PIK3CD, PIK3CG, PLCG1, PLCG2, PLET1, PLPP3, PPM1F, PRDM14, PRKCA, PRKCE, PRKD1, PRKD2, PTK2B, PTN, PTPRC,
PYCARD, RAB25, RAB40B, RAC1, RACK1, RAP2A, RAPGEF2, RELN, RHOA, RHOB, RHOC, RHOD, RHOJ, RIN2, RIPOR1, RIPOR2, RNASE10, ROCK2, ROR2, RREB1, RTN4, RUFY3, S100A14, SACK1H, SDCBP,
SEMA3A, SEMA3B, SEMA3C, SEMA3E, SEMA3G, SEMA4A, SEMA4B, SEMA4D, SEMA5A, SEMA5B, SEMA6A, SEMA6C, SEMA6D, SHTN1, SIRT1, SMO, SMOC2, SNAI1, SNAI2, SOX9, SP1, SPAG9, SPRY2, SRC, SRPX2,
STAT3, SUN2, SWAP70, SYDE1, TACR1, TACR2, TACR3, TEK, TGFB1, TGFB2, TGFBR3, THBS1, THY1, TMEM201, TMSB4, TNFRSF18, TNFSF18, TRADD, TREM2, TRIP6, VEGFA, VEGFB, VEGFC, VIL1, VIM,
VSIR, WNK1, WNT5A, WNT5B, XCL2, ZC3H12A, ZNF580, ZNF609, ZP3

Identifier: GO:2000147
Synonyms: positive regulation of cell locomotion; positive regulation of movement of a cell
Parent terms: is a positive regulation of locomotion; is a positive regulation of cellular process; is a regulation of cell motility
Regulates: positively regulates cell motility
Child terms with annotated genes: positive regulation of cell migration (276); positive regulation of cilium-dependent cell motility (10)
